Disease: rhinoscleroma
Species: Homo sapiens
Database: Rat Genome Database disease ontology annotations
Description: A primary bacterial infectious disease that involves the inflammation of mucosa lining the nasal cavity, pharynx, larynx, trachea and bronchi that is characterized by the formation of granulomas, dense induration of the tissues and nodular deformity caused by Klebsiella rhinoscleromatis.
Identifier: DOID:11336
Synonyms: nasal scleroma; nasal scleromas; rhinoscleromas
Parent terms: is a primary bacterial infectious disease; is a nose disease; is a Bacterial Skin Diseases; is a Klebsiella Infections; is a Respiratory Tract Infections
Evidence codes: IAGP association of genotype and phenotype

Genes annotated directly (2):
- HLA-DQA1 (major histocompatibility complex, class II, DQ alpha 1): susceptibility, IAGP PMID:17321882
- HLA-DQB1 (major histocompatibility complex, class II, DQ beta 1): susceptibility, IAGP PMID:17321882
